chemical compound excretion: increased (aspartic acid)
Saccharomyces cerevisiae S288C, Saccharomyces Genome Database phenotype annotations

Parent terms: is a chemical compound excretion: increased

Genes whose perturbation gives this phenotype (1):
- AQR1 (Aqr1p): overexpression, classical genetics PMID:15590823
